microRNA set: Medroxyprogesterone acetate
Species: Homo sapiens
Database: miEAA, SM2miR mature

microRNAs (4):
- hsa-miR-23b-3p
- hsa-miR-17-5p
- hsa-miR-542-3p
- hsa-miR-23a-3p
